Organism: Homo sapiens
Source: GenCC gene-disease validity submissions

Genes (1):
- COL18A1 (collagen type XVIII alpha 1 chain): strong (autosomal recessive, Laboratory for Molecular Medicine); supportive (autosomal recessive, Orphanet) PMID:15714516 PMID:21862674

Disease: Knobloch syndrome
Identifier: MONDO:0009977
